Organism: Gallus gallus
Source: Gene Ontology annotations
Aspect: biological process
Evidence codes: IEA electronic annotation

Genes annotated directly: involved in, IEA (4):
FOXE1 NKX2-5 TG TUBB1

GO term: thyroid gland development
The process whose specific outcome is the progression of the thyroid gland over time, from its formation to the mature structure. The thyroid gland is an endoderm-derived gland that produces thyroid hormone.
Identifier: GO:0030878
Parent terms: is a gland development; part of endocrine system development
